Organism: Homo sapiens
Source: Harmonizome dataset COMPARTMENTS Curated Protein Localization Evidence Scores 2025
Set type: cellular component
Association: protein-cellular component associations by integrating evidence from manual literature curation
Measurement: association by literature curation

Genes (13):
SYNM, DMD, KRT19, SVIL, PGM5, VCL, ANK3, FLNC, PLEC, SMPX, AHNAK, ANK2, AHNAK2

Set: Costamere
Regular periodic sub membranous arrays of vinculin in skeletal and cardiac muscle cells, these arrays link Z-discs to the sarcolemma and are associated with links to extracellular matrix. (Gene Ontology, GO_0043034)
Link: http://amigo.geneontology.org/amigo/term/GO:0043034
